# regulation of mitochondrial translation (GO:0070129)

Organism: Saccharomyces cerevisiae
Source: YeastEnrichr library GO Biological Process 2018
Set type: genes annotated to a Gene Ontology biological process

Genes (16):
MAM33 CBS2 PET494 CBS1 PAN5 ATP22 CBP6 PET54 COX14 CBP3 MSS51 MBA1 PET122 PET111 MDM38 COA3
